MP:0009780 abnormal chondrocyte physiology
Mus musculus, Enrichr library MGI Mammalian Phenotype 2017

Set type: genes associated with a phenotype

Genes (22):
Phospho1, Cav1, Fgfr3, Phex, Col27a1, Glg1, Col2a1, Wnt9a, Spon1, Papss2, Sfrp2, Evc2, Nacc1, Trip11, Mia3, Nlrp3, Esr1, Thrb, Flnb, Mir140, Comp, Thra
